# Neonatal diabetes-congenital hypothyroidism-congenital glaucoma-hepatic fibrosis-polycystic kidneys syndrome ORPHA:79118

Organism: Homo sapiens
Source: Enrichr library Orphanet Augmented 2021
Set type: genes associated with a disease
Resource: http://www.orphadata.org/

Genes (101):
- TJP1 (tight junction protein 1)
- ASPH (aspartate beta-hydroxylase)
- RASAL2 (RAS protein activator like 2)
- KITLG (KIT ligand)
- PRRX1 (paired related homeobox 1)
- COL4A1 (collagen type IV alpha 1 chain)
- PRSS23 (serine protease 23)
- DDAH1 (dimethylarginine dimethylaminohydrolase 1)
- PLOD2 (procollagen-lysine,2-oxoglutarate 5-dioxygenase 2)
- FAM114A1 (family with sequence similarity 114 member A1)
- F3 (coagulation factor III, tissue factor)
- ARSJ (arylsulfatase family member J)
- COL12A1 (collagen type XII alpha 1 chain)
- CTTNBP2NL (CTTNBP2 N-terminal like)
- SH3PXD2B (SH3 and PX domains 2B)
- NTN4 (netrin 4)
- COL6A1 (collagen type VI alpha 1 chain)
- SOX9 (SRY-box transcription factor 9)
- SASH1 (SAM and SH3 domain containing 1)
- NRP1 (neuropilin 1)
- FSTL1 (follistatin like 1)
- CNN3 (calponin 3)
- CCN2 (cellular communication network factor 2)
- TGFB2 (transforming growth factor beta 2)
- EPAS1 (endothelial PAS domain protein 1)
- DKK3 (dickkopf Wnt signaling pathway inhibitor 3)
- CAMSAP2 (calmodulin regulated spectrin associated protein family member 2)
- SRPX2 (sushi repeat containing protein X-linked 2)
- GNG12 (G protein subunit gamma 12)
- FBN1 (fibrillin 1)
- EFEMP1 (EGF-like fibulin extracellular matrix protein 1)
- CCDC80 (coiled-coil domain containing 80)
- PTPRM (protein tyrosine phosphatase receptor type M)
- IGFBP3 (insulin like growth factor binding protein 3)
- PRICKLE2 (prickle planar cell polarity protein 2)
- DST (dystonin)
- SNX7 (sorting nexin 7)
- CACNA2D1 (calcium voltage-gated channel auxiliary subunit alpha2delta 1)
- EGFR (epidermal growth factor receptor)
- RAPH1 (Ras association (RalGDS/AF-6) and pleckstrin homology domains 1)
- NAV2 (neuron navigator 2)
- DENND2B (DENN domain containing 2B)
- NR2F2 (nuclear receptor subfamily 2 group F member 2)
- PARVA (parvin alpha)
- SMARCA1 (SNF2 related chromatin remodeling ATPase 1)
- PLSCR4 (phospholipid scramblase 4)
- RAI14 (retinoic acid induced 14)
- PSD3 (pleckstrin and Sec7 domain containing 3)
- RND3 (Rho family GTPase 3)
- WNT5A (Wnt family member 5A)
- TNC (tenascin C)
- PLPP3 (phospholipid phosphatase 3)
- STARD13 (StAR related lipid transfer domain containing 13)
- SEPTIN10 (septin 10)
- EDIL3 (EGF like and discoidin domains 3)
- BICC1 (BicC family RNA binding protein 1)
- CCN1 (cellular communication network factor 1)
- CDH11 (cadherin 11)
- PTPN21 (protein tyrosine phosphatase non-receptor type 21)
- PLS3 (plastin 3)
- DOCK1 (dedicator of cytokinesis 1)
- FKBP9 (FKBP prolyl isomerase 9)
- CRIM1 (cysteine rich transmembrane BMP regulator 1)
- SCARA3 (scavenger receptor class A member 3)
- LIFR (LIF receptor subunit alpha)
- LARP6 (La ribonucleoprotein 6, translational regulator)
- NR2F1 (nuclear receptor subfamily 2 group F member 1)
- FERMT2 (FERM domain containing kindlin 2)
- HTRA1 (HtrA serine peptidase 1)
- CHST3 (carbohydrate sulfotransferase 3)
- ANTXR1 (ANTXR cell adhesion molecule 1)
- PALLD (palladin, cytoskeletal associated protein)
- SLC1A1 (solute carrier family 1 member 1)
- NRP2 (neuropilin 2)
- EPS8 (EGFR pathway substrate 8, signaling adaptor)
- GLIS3 (GLIS family zinc finger 3)
- PDE1C (phosphodiesterase 1C)
- TMEM47 (transmembrane protein 47)
- NECTIN3 (nectin cell adhesion molecule 3)
- AMOTL2 (angiomotin like 2)
- PXDC1 (PX domain containing 1)
- TEAD1 (TEA domain transcription factor 1)
- ARHGEF28 (Rho guanine nucleotide exchange factor 28)
- RGL1 (ral guanine nucleotide dissociation stimulator like 1)
- PARD3B (par-3 family cell polarity regulator beta)
- FAT4 (FAT atypical cadherin 4)
- ITGAV (integrin subunit alpha V)
- ADAM9 (ADAM metallopeptidase domain 9)
- FN1 (fibronectin 1)
- WWTR1 (WW domain containing transcription regulator 1)
- OSMR (oncostatin M receptor)
- PAM (peptidylglycine alpha-amidating monooxygenase)
- ERRFI1 (ERBB receptor feedback inhibitor 1)
- SPATS2L (spermatogenesis associated serine rich 2 like)
- MET (MET proto-oncogene, receptor tyrosine kinase)
- DPYSL3 (dihydropyrimidinase like 3)
- FMNL2 (formin like 2)
- COL4A2 (collagen type IV alpha 2 chain)
- DNAH5 (dynein axonemal heavy chain 5)
- COL5A2 (collagen type V alpha 2 chain)
- YAP1 (Yes1 associated transcriptional regulator)
